Organism: Homo sapiens
Source: Enrichr library DisGeNET
Set type: genes associated with a disease
Resource: https://www.disgenet.org

Genes (206):
COX20, ACAD9, TMEM165, SULT1E1, MS4A1, AKR1D1, SAR1B, ALMS1, ICOS, TNFSF12, AMACR, COA8, CR2, HSD3B7, TALDO1, LIPT1, COX10, HK3, GNE, TIMP3, CD19, ADA2, MRPS16, CCR2, COA7,
RNASE6, BCL2L1, JUP, CYC1, ST8SIA1, SLC22A5, HADHB, ABCB4, CPT2, SOD1, IFT172, PEX13, RNASEH2C, GLRX5, ABCD3, CPT1A, DLD, PEX10, MT-TS1, TXN, BLVRA, CCK, RMND1, GALT, PEX16,
SC5D, NRP1, SLC25A13, SOCS1, NFKB1, DMD, JAK2, AFP, FAH, HJV, AGL, VMA12, PHKA2, CD81, HSPA1A, LTB4R, GPR35, TNFRSF13B, CC2D2A, ALOX5AP, HLA-DOA, GGT1, USP18, CYP7B1, NR1H4,
TREX1, ACADM, PSMB8, NPC1, MST1, AHR, COG4, DPM3, GPT, TRMU, MTHFR, OCLN, TRMT10C, CYP1A2, LARS1, PNPLA2, PMM2, TFR2, MRPL44, CSF3, SCO1, MRPL3, LARS2, POLD1, HADHA,
MARS1, ATP7B, PET100, MTM1, F5, SLC30A10, IL11, STT3B, HMOX1, PRKCD, LBR, SRSF5, HADH, IL9R, TYMP, SLC25A15, POLG, ALDOB, COA5, ITGB6, TNF, COG2, HNF4A, PEX19, PEX2,
TYROBP, NQO1, CCL2, SBDS, TGM1, TREM1, MT-TN, DPM1, SERPINA1, SOCS3, PHKG2, GABRR2, MPV17, TACO1, RNASEH2A, HFE, CAVIN1, SLC25A20, CCR1, DDOST, GPD1, ATP6AP1, SRD5A3, HSD17B4, ACOX1,
DCDC2, G6PC1, CFAP418, BCS1L, HPGDS, CD79B, TNFRSF13C, TM4SF4, TANGO2, RPGRIP1L, MMP9, HNF1B, VIPAS39, COX14, COX6B1, LAT, NFKB2, CD3D, BSCL2, DGUOK, CD86, GNG8, SLC37A4, ERCC4, IL1RAP,
DDAH1, CRISPLD2, STEAP3, GNMT, FADD, IL1R2, ENO3, HAMP, MVK, FASTKD2, ALAD, ATM, TFAM, TCF4, PEX26, INPP5E, GRK5, EIF2AK3, COL3A1, ASAH2, HNF1A, TMEM67, RRM2B, NOS2, AGPAT2,
JAG1, ADK, ACTA2, RAC1, VPS33B, ALPL

Gene list: Liver Dysfunction
